# LRFN1

Organism: Homo sapiens
Source: Enrichr library BioPlex 2017
Set type: proteins that physically interact with the named protein or belong to its complex
Resource: http://bioplex.hms.harvard.edu/

Genes (13):
- TMX1 (thioredoxin related transmembrane protein 1)
- PCDHGB1 (protocadherin gamma subfamily B, 1)
- CDC50B (cell division cycle 50 P4-ATPase accessory subunit B)
- CDH5 (cadherin 5)
- CDCP1 (CUB domain containing protein 1)
- SCN3B (sodium voltage-gated channel beta subunit 3)
- SLC39A5 (solute carrier family 39 member 5)
- LRFN4 (leucine rich repeat and fibronectin type III domain containing 4)
- SPACA1 (sperm acrosome associated 1)
- PRMT2 (protein arginine methyltransferase 2)
- CCL14 (C-C motif chemokine ligand 14)
- IFNA21 (interferon alpha 21)
- IL13RA2 (interleukin 13 receptor subunit alpha 2)
